Organism: Bos taurus
Source: Gene Ontology annotations
Aspect: biological process
Evidence codes: IBA biological aspect of ancestor; IEA electronic annotation; ISS sequence or structural similarity

Genes annotated directly (2):
- AQP1 (aquaporin 1): involved in, ISS; IBA
- A0AAF6YHR7: involved in, IEA

Further genes annotated to more specific terms (3):
HYAL2, HAS2, AVPR2

GO term: renal water transport
The directed movement of water (H2O) by the renal system.
Identifier: GO:0003097
Parent terms: is a renal system process; is a water transport; part of renal water homeostasis
Child terms with annotated genes: renal water absorption (3)
